RBM22 (RNA binding motif protein 22) (part 3 of 6)
Homo sapiens, GTRD 20.06

Method: at least one ChIP-seq meta-cluster of the factor in the promoter, -1000 to +100 bp from the transcription start site

Bound genes, continued:
ENSG00000248925, ENSG00000248926, ENSG00000248930, ENSG00000248979, ENSG00000248996, ENSG00000249019, ENSG00000249055, ENSG00000249069, ENSG00000249085, ENSG00000249141, ENSG00000249240, ENSG00000249249, ENSG00000249288, ENSG00000249293, ENSG00000249319, ENSG00000249345, ENSG00000249494, ENSG00000249572, ENSG00000249650, ENSG00000249673, ENSG00000249738, ENSG00000249740, ENSG00000249741, ENSG00000249898, ENSG00000249996,
ENSG00000250027, ENSG00000250030, ENSG00000250061, ENSG00000250068, ENSG00000250159, ENSG00000250222, ENSG00000250264, ENSG00000250282, ENSG00000250290, ENSG00000250299, ENSG00000250600, ENSG00000250613, ENSG00000250644, ENSG00000250731, ENSG00000250749, ENSG00000250762, ENSG00000250938, ENSG00000250966, ENSG00000251015, ENSG00000251112, ENSG00000251131, ENSG00000251161, ENSG00000251298, ENSG00000251348, ENSG00000251396,
ENSG00000251445, ENSG00000251450, ENSG00000251455, ENSG00000251461, ENSG00000251467, ENSG00000251484, ENSG00000251520, ENSG00000251539, ENSG00000251550, ENSG00000251569, ENSG00000251604, ENSG00000251630, ENSG00000252139, ENSG00000252211, ENSG00000252473, ENSG00000252787, ENSG00000252839, ENSG00000253133, ENSG00000253258, ENSG00000253320, ENSG00000253395, ENSG00000253552, ENSG00000253582, ENSG00000253603, ENSG00000253633,
ENSG00000253669, ENSG00000253676, ENSG00000253695, ENSG00000253697, ENSG00000253720, ENSG00000253917, ENSG00000253961, ENSG00000253981, ENSG00000254027, ENSG00000254054, ENSG00000254064, ENSG00000254067, ENSG00000254105, ENSG00000254198, ENSG00000254233, ENSG00000254308, ENSG00000254333, ENSG00000254348, ENSG00000254363, ENSG00000254367, ENSG00000254388, ENSG00000254483, ENSG00000254554, ENSG00000254633, ENSG00000254635,
ENSG00000254678, ENSG00000254680, ENSG00000254692, ENSG00000254706, ENSG00000254732, ENSG00000254762, ENSG00000254779, ENSG00000254791, ENSG00000254854, ENSG00000254860, ENSG00000254929, ENSG00000254973, ENSG00000254979, ENSG00000255050, ENSG00000255054, ENSG00000255073, ENSG00000255136, ENSG00000255139, ENSG00000255145, ENSG00000255182, ENSG00000255198, ENSG00000255220, ENSG00000255234, ENSG00000255236, ENSG00000255254,
ENSG00000255292, ENSG00000255318, ENSG00000255326, ENSG00000255339, ENSG00000255432, ENSG00000255439, ENSG00000255507, ENSG00000255508, ENSG00000255513, ENSG00000255517, ENSG00000255533, ENSG00000255568, ENSG00000255585, ENSG00000255606, ENSG00000255663, ENSG00000255835, ENSG00000255872, ENSG00000255921, ENSG00000255933, ENSG00000255966, ENSG00000255992, ENSG00000256028, ENSG00000256073, ENSG00000256083, ENSG00000256100,
ENSG00000256108, ENSG00000256176, ENSG00000256206, ENSG00000256222, ENSG00000256377, ENSG00000256407, ENSG00000256514, ENSG00000256566, ENSG00000256591, ENSG00000256594, ENSG00000256646, ENSG00000256664, ENSG00000256667, ENSG00000256678, ENSG00000256825, ENSG00000256861, ENSG00000256950, ENSG00000256966, ENSG00000257052, ENSG00000257126, ENSG00000257135, ENSG00000257155, ENSG00000257169, ENSG00000257221, ENSG00000257252,
ENSG00000257303, ENSG00000257327, ENSG00000257355, ENSG00000257359, ENSG00000257390, ENSG00000257411, ENSG00000257433, ENSG00000257489, ENSG00000257512, ENSG00000257545, ENSG00000257767, ENSG00000257800, ENSG00000257802, ENSG00000257808, ENSG00000257818, ENSG00000257830, ENSG00000257875, ENSG00000257878, ENSG00000257921, ENSG00000257941, ENSG00000257954, ENSG00000258017, ENSG00000258026, ENSG00000258044, ENSG00000258072,
ENSG00000258082, ENSG00000258101, ENSG00000258186, ENSG00000258256, ENSG00000258285, ENSG00000258311, ENSG00000258325, ENSG00000258376, ENSG00000258384, ENSG00000258445, ENSG00000258446, ENSG00000258457, ENSG00000258465, ENSG00000258469, ENSG00000258474, ENSG00000258504, ENSG00000258565, ENSG00000258615, ENSG00000258633, ENSG00000258648, ENSG00000258650, ENSG00000258653, ENSG00000258655, ENSG00000258656, ENSG00000258658,
ENSG00000258674, ENSG00000258677, ENSG00000258690, ENSG00000258704, ENSG00000258752, ENSG00000258777, ENSG00000258790, ENSG00000258851, ENSG00000258881, ENSG00000258924, ENSG00000258944, ENSG00000258957, ENSG00000258964, ENSG00000258967, ENSG00000258968, ENSG00000258982, ENSG00000258999, ENSG00000259013, ENSG00000259031, ENSG00000259053, ENSG00000259054, ENSG00000259060, ENSG00000259066, ENSG00000259088, ENSG00000259100,
ENSG00000259121, ENSG00000259132, ENSG00000259161, ENSG00000259171, ENSG00000259201, ENSG00000259215, ENSG00000259251, ENSG00000259280, ENSG00000259308, ENSG00000259319, ENSG00000259338, ENSG00000259346, ENSG00000259347, ENSG00000259349, ENSG00000259353, ENSG00000259357, ENSG00000259371, ENSG00000259404, ENSG00000259409, ENSG00000259461, ENSG00000259467, ENSG00000259474, ENSG00000259475, ENSG00000259477, ENSG00000259515,
ENSG00000259521, ENSG00000259522, ENSG00000259546, ENSG00000259556, ENSG00000259579, ENSG00000259581, ENSG00000259589, ENSG00000259592, ENSG00000259595, ENSG00000259609, ENSG00000259657, ENSG00000259685, ENSG00000259687, ENSG00000259700, ENSG00000259753, ENSG00000259775, ENSG00000259784, ENSG00000259788, ENSG00000259826, ENSG00000259827, ENSG00000259843, ENSG00000259867, ENSG00000259900, ENSG00000259918, ENSG00000259931,
ENSG00000259943, ENSG00000259953, ENSG00000260000, ENSG00000260005, ENSG00000260018, ENSG00000260033, ENSG00000260036, ENSG00000260051, ENSG00000260081, ENSG00000260093, ENSG00000260101, ENSG00000260148, ENSG00000260156, ENSG00000260157, ENSG00000260170, ENSG00000260213, ENSG00000260219, ENSG00000260233, ENSG00000260274, ENSG00000260281, ENSG00000260282, ENSG00000260342, ENSG00000260350, ENSG00000260352, ENSG00000260404,
ENSG00000260430, ENSG00000260441, ENSG00000260475, ENSG00000260483, ENSG00000260493, ENSG00000260498, ENSG00000260526, ENSG00000260572, ENSG00000260584, ENSG00000260608, ENSG00000260657, ENSG00000260664, ENSG00000260669, ENSG00000260729, ENSG00000260735, ENSG00000260742, ENSG00000260774, ENSG00000260778, ENSG00000260803, ENSG00000260806, ENSG00000260837, ENSG00000260874, ENSG00000260899, ENSG00000260900, ENSG00000260927,
ENSG00000260992, ENSG00000261002, ENSG00000261029, ENSG00000261056, ENSG00000261067, ENSG00000261071, ENSG00000261130, ENSG00000261147, ENSG00000261202, ENSG00000261220, ENSG00000261226, ENSG00000261235, ENSG00000261242, ENSG00000261259, ENSG00000261348, ENSG00000261416, ENSG00000261419, ENSG00000261420, ENSG00000261423, ENSG00000261427, ENSG00000261431, ENSG00000261439, ENSG00000261448, ENSG00000261459, ENSG00000261485,
ENSG00000261487, ENSG00000261514, ENSG00000261549, ENSG00000261553, ENSG00000261574, ENSG00000261575, ENSG00000261604, ENSG00000261691, ENSG00000261717, ENSG00000261723, ENSG00000261779, ENSG00000261884, ENSG00000261886, ENSG00000262001, ENSG00000262099, ENSG00000262147, ENSG00000262222, ENSG00000262248, ENSG00000262302, ENSG00000262304, ENSG00000262402, ENSG00000262408, ENSG00000262481, ENSG00000262560, ENSG00000262583,
ENSG00000262633, ENSG00000262660, ENSG00000262777, ENSG00000262791, ENSG00000262831, ENSG00000262879, ENSG00000262903, ENSG00000263013, ENSG00000263020, ENSG00000263045, ENSG00000263063, ENSG00000263212, ENSG00000263307, ENSG00000263345, ENSG00000263370, ENSG00000263505, ENSG00000263551, ENSG00000263585, ENSG00000263606, ENSG00000263627, ENSG00000263809, ENSG00000263884, ENSG00000263917, ENSG00000263963, ENSG00000264066,
ENSG00000264070, ENSG00000264187, ENSG00000264281, ENSG00000264300, ENSG00000264324, ENSG00000264538, ENSG00000264575, ENSG00000264630, ENSG00000264655, ENSG00000264668, ENSG00000264834, ENSG00000264845, ENSG00000264920, ENSG00000264943, ENSG00000265008, ENSG00000265028, ENSG00000265099, ENSG00000265136, ENSG00000265261, ENSG00000265415, ENSG00000265451, ENSG00000265690, ENSG00000265888, ENSG00000265907, ENSG00000265982,
ENSG00000266036, ENSG00000266086, ENSG00000266149, ENSG00000266236, ENSG00000266304, ENSG00000266445, ENSG00000266473, ENSG00000266501, ENSG00000266718, ENSG00000266802, ENSG00000266824, ENSG00000266933, ENSG00000266950, ENSG00000266953, ENSG00000266969, ENSG00000266978, ENSG00000267001, ENSG00000267046, ENSG00000267048, ENSG00000267059, ENSG00000267084, ENSG00000267110, ENSG00000267120, ENSG00000267121, ENSG00000267125,
ENSG00000267140, ENSG00000267157, ENSG00000267168, ENSG00000267174, ENSG00000267179, ENSG00000267228, ENSG00000267261, ENSG00000267265, ENSG00000267278, ENSG00000267280, ENSG00000267282, ENSG00000267312, ENSG00000267314, ENSG00000267322, ENSG00000267334, ENSG00000267335, ENSG00000267348, ENSG00000267375, ENSG00000267395, ENSG00000267416, ENSG00000267475, ENSG00000267477, ENSG00000267518, ENSG00000267519, ENSG00000267552,
ENSG00000267583, ENSG00000267592, ENSG00000267598, ENSG00000267653, ENSG00000267658, ENSG00000267676, ENSG00000267681, ENSG00000267699, ENSG00000267737, ENSG00000267740, ENSG00000267751, ENSG00000267778, ENSG00000267852, ENSG00000267858, ENSG00000267905, ENSG00000267980, ENSG00000267986, ENSG00000268015, ENSG00000268061, ENSG00000268149, ENSG00000268173, ENSG00000268186, ENSG00000268230, ENSG00000268279, ENSG00000268364,
ENSG00000268400, ENSG00000268434, ENSG00000268518, ENSG00000268575, ENSG00000268643, ENSG00000268729, ENSG00000268750, ENSG00000268784, ENSG00000268790, ENSG00000268797, ENSG00000268858, ENSG00000268889, ENSG00000269038, ENSG00000269054, ENSG00000269139, ENSG00000269145, ENSG00000269172, ENSG00000269303, ENSG00000269304, ENSG00000269352, ENSG00000269388, ENSG00000269403, ENSG00000269469, ENSG00000269514, ENSG00000269533,
ENSG00000269547, ENSG00000269590, ENSG00000269646, ENSG00000269737, ENSG00000269755, ENSG00000269859, ENSG00000269921, ENSG00000269939, ENSG00000269961, ENSG00000269968, ENSG00000270024, ENSG00000270084, ENSG00000270136, ENSG00000270177, ENSG00000270282, ENSG00000270343, ENSG00000270344, ENSG00000270405, ENSG00000270412, ENSG00000270419, ENSG00000270427, ENSG00000270441, ENSG00000270504, ENSG00000270532, ENSG00000270558,
ENSG00000270562, ENSG00000270587, ENSG00000270604, ENSG00000270607, ENSG00000270673, ENSG00000270705, ENSG00000270761, ENSG00000270775, ENSG00000270776, ENSG00000270781, ENSG00000270799, ENSG00000270808, ENSG00000270839, ENSG00000270861, ENSG00000270874, ENSG00000270929, ENSG00000270982, ENSG00000270993, ENSG00000271040, ENSG00000271099, ENSG00000271119, ENSG00000271163, ENSG00000271181, ENSG00000271283, ENSG00000271335,
ENSG00000271361, ENSG00000271380, ENSG00000271414, ENSG00000271428, ENSG00000271437, ENSG00000271443, ENSG00000271576, ENSG00000271581, ENSG00000271711, ENSG00000271714, ENSG00000271784, ENSG00000271793, ENSG00000271853, ENSG00000271855, ENSG00000271857, ENSG00000271888, ENSG00000271918, ENSG00000271938, ENSG00000271949, ENSG00000271959, ENSG00000271991, ENSG00000272068, ENSG00000272081, ENSG00000272086, ENSG00000272104,
ENSG00000272145, ENSG00000272146, ENSG00000272162, ENSG00000272172, ENSG00000272192, ENSG00000272195, ENSG00000272205, ENSG00000272259, ENSG00000272273, ENSG00000272277, ENSG00000272384, ENSG00000272410, ENSG00000272438, ENSG00000272476, ENSG00000272502, ENSG00000272523, ENSG00000272524, ENSG00000272525, ENSG00000272556, ENSG00000272562, ENSG00000272579, ENSG00000272645, ENSG00000272647, ENSG00000272657, ENSG00000272661,
ENSG00000272662, ENSG00000272663, ENSG00000272677, ENSG00000272679, ENSG00000272692, ENSG00000272693, ENSG00000272721, ENSG00000272741, ENSG00000272752, ENSG00000272762, ENSG00000272772, ENSG00000272822, ENSG00000272853, ENSG00000272869, ENSG00000272888, ENSG00000272894, ENSG00000272896, ENSG00000272911, ENSG00000272916, ENSG00000272931, ENSG00000272933, ENSG00000272967, ENSG00000272969, ENSG00000272980, ENSG00000272994,
ENSG00000273004, ENSG00000273015, ENSG00000273025, ENSG00000273047, ENSG00000273066, ENSG00000273084, ENSG00000273106, ENSG00000273137, ENSG00000273151, ENSG00000273154, ENSG00000273155, ENSG00000273179, ENSG00000273184, ENSG00000273189, ENSG00000273217, ENSG00000273249, ENSG00000273269, ENSG00000273270, ENSG00000273297, ENSG00000273331, ENSG00000273345, ENSG00000273432, ENSG00000273485, ENSG00000273571, ENSG00000273596,
ENSG00000273674, ENSG00000273677, ENSG00000273724, ENSG00000273734, ENSG00000274259, ENSG00000274269, ENSG00000274322, ENSG00000274344, ENSG00000274430, ENSG00000274481, ENSG00000274605, ENSG00000274627, ENSG00000274647, ENSG00000274717, ENSG00000274760, ENSG00000274798, ENSG00000274874, ENSG00000274922, ENSG00000275084, ENSG00000275106, ENSG00000275227, ENSG00000275294, ENSG00000275372, ENSG00000275550, ENSG00000275559,
ENSG00000275613, ENSG00000275634, ENSG00000275645, ENSG00000275646, ENSG00000275666, ENSG00000275688, ENSG00000275756, ENSG00000275784, ENSG00000275833, ENSG00000275915, ENSG00000275939, ENSG00000275944, ENSG00000275945, ENSG00000275948, ENSG00000276073, ENSG00000276087, ENSG00000276089, ENSG00000276105, ENSG00000276116, ENSG00000276302, ENSG00000276538, ENSG00000276548, ENSG00000276570, ENSG00000276678, ENSG00000276784,
ENSG00000276805, ENSG00000276873, ENSG00000277013, ENSG00000277041, ENSG00000277108, ENSG00000277112, ENSG00000277142, ENSG00000277188, ENSG00000277496, ENSG00000277502, ENSG00000277511, ENSG00000277524, ENSG00000277572, ENSG00000277583, ENSG00000277599, ENSG00000277602, ENSG00000277611, ENSG00000277752, ENSG00000277782, ENSG00000277830, ENSG00000277878, ENSG00000277948, ENSG00000277971, ENSG00000277986, ENSG00000278013,
ENSG00000278045, ENSG00000278050, ENSG00000278077, ENSG00000278083, ENSG00000278144, ENSG00000278217, ENSG00000278513, ENSG00000278643, ENSG00000278665, ENSG00000278819, ENSG00000278865, ENSG00000278876, ENSG00000278909, ENSG00000278922, ENSG00000278941, ENSG00000278948, ENSG00000278952, ENSG00000278969, ENSG00000278993, ENSG00000278999, ENSG00000279007, ENSG00000279009, ENSG00000279014, ENSG00000279017, ENSG00000279021,
ENSG00000279035, ENSG00000279041, ENSG00000279044, ENSG00000279048, ENSG00000279059, ENSG00000279063, ENSG00000279069, ENSG00000279071, ENSG00000279075, ENSG00000279086, ENSG00000279095, ENSG00000279117, ENSG00000279119, ENSG00000279121, ENSG00000279123, ENSG00000279126, ENSG00000279138, ENSG00000279140, ENSG00000279161, ENSG00000279162, ENSG00000279166, ENSG00000279198, ENSG00000279212, ENSG00000279227, ENSG00000279229,
ENSG00000279243, ENSG00000279246, ENSG00000279257, ENSG00000279259, ENSG00000279262, ENSG00000279265, ENSG00000279281, ENSG00000279294, ENSG00000279306, ENSG00000279322, ENSG00000279348, ENSG00000279363, ENSG00000279369, ENSG00000279372, ENSG00000279407, ENSG00000279412, ENSG00000279422, ENSG00000279423, ENSG00000279427, ENSG00000279430, ENSG00000279434, ENSG00000279441, ENSG00000279446, ENSG00000279453, ENSG00000279455,
ENSG00000279491, ENSG00000279495, ENSG00000279504, ENSG00000279520, ENSG00000279528, ENSG00000279536, ENSG00000279539, ENSG00000279554, ENSG00000279555, ENSG00000279569, ENSG00000279576, ENSG00000279584, ENSG00000279592, ENSG00000279599, ENSG00000279601, ENSG00000279605, ENSG00000279609, ENSG00000279613, ENSG00000279629, ENSG00000279641, ENSG00000279656, ENSG00000279665, ENSG00000279672, ENSG00000279673, ENSG00000279681,
ENSG00000279689, ENSG00000279691, ENSG00000279696, ENSG00000279700, ENSG00000279708, ENSG00000279716, ENSG00000279724, ENSG00000279742, ENSG00000279744, ENSG00000279747, ENSG00000279748, ENSG00000279753, ENSG00000279781, ENSG00000279794, ENSG00000279799, ENSG00000279813, ENSG00000279814, ENSG00000279816, ENSG00000279821, ENSG00000279827, ENSG00000279841, ENSG00000279858, ENSG00000279861, ENSG00000279862, ENSG00000279863,
ENSG00000279865, ENSG00000279879, ENSG00000279880, ENSG00000279886, ENSG00000279889, ENSG00000279900, ENSG00000279901, ENSG00000279923, ENSG00000279988, ENSG00000280010, ENSG00000280032, ENSG00000280035, ENSG00000280057, ENSG00000280062, ENSG00000280064, ENSG00000280067, ENSG00000280069, ENSG00000280087, ENSG00000280121, ENSG00000280129, ENSG00000280152, ENSG00000280153, ENSG00000280161, ENSG00000280163, ENSG00000280186,
ENSG00000280187, ENSG00000280193, ENSG00000280211, ENSG00000280233, ENSG00000280248, ENSG00000280254, ENSG00000280260, ENSG00000280280, ENSG00000280287, ENSG00000280303, ENSG00000280311, ENSG00000280331, ENSG00000280332, ENSG00000280333, ENSG00000280351, ENSG00000280354, ENSG00000280355, ENSG00000280376, ENSG00000280387, ENSG00000280390, ENSG00000280400, ENSG00000280407, ENSG00000280408, ENSG00000280414, ENSG00000280416,
ENSG00000280426, ENSG00000280440, ENSG00000280454, ENSG00000280530, ENSG00000280550, ENSG00000280554, ENSG00000280571, ENSG00000280607, ENSG00000280717, ENSG00000280778, ENSG00000280893, ENSG00000280904, ENSG00000280987, ENSG00000281010, ENSG00000281112, ENSG00000281126, ENSG00000281162, ENSG00000281192, ENSG00000281267, ENSG00000281273, ENSG00000281282, ENSG00000281311, ENSG00000281348, ENSG00000281359, ENSG00000281420,
ENSG00000281490, ENSG00000281501, ENSG00000281527, ENSG00000281548, ENSG00000281584, ENSG00000281656, ENSG00000281741, ENSG00000281808, ENSG00000281855, ENSG00000281873, ENSG00000281896, ENSG00000282278, ENSG00000282682, ENSG00000282827, ENSG00000282836, ENSG00000282840, ENSG00000282870, ENSG00000282988, ENSG00000282995, ENSG00000282996, ENSG00000283023, ENSG00000283084, ENSG00000283117, ENSG00000283143, ENSG00000283189,
ENSG00000283208, ENSG00000283229, ENSG00000283233, ENSG00000283251, ENSG00000283263, ENSG00000283321, ENSG00000283332, ENSG00000283352, ENSG00000283396, ENSG00000283403, ENSG00000283411, ENSG00000283472, ENSG00000283515, ENSG00000283549, ENSG00000283563, ENSG00000283580, ENSG00000283590, ENSG00000283635, ENTPD1-AS1, ENTPD3, ENTPD3-AS1, ENTPD5, ENTPD6, ENTPD7, ENTR1,
ENTREP3, ENY2, EOGT, EOLA1, EOLA1-DT, EOLA2-DT, EP300, EP300-AS1, EP400, EP400P1, EPAS1, EPB41, EPB41L1, EPB41L2, EPB41L3, EPB41L4A, EPB41L4B, EPB41L5, EPC1, EPC1-AS1, EPC2, EPCIP-AS1, EPDR1, EPGN, EPHA1,
EPHA2, EPHB4, EPHB6, EPHX1, EPHX2, EPHX3, EPM2A, EPM2A-DT, EPM2AIP1, EPN1, EPN2, EPN2-AS1, EPOR, EPPK1, EPRS1, EPS15, EPS15-AS1, EPS15L1, EPS8, EPS8L1, EPS8L2, EPS8L3, ERAL1, ERAP1, ERBB2,
ERBB3, ERBIN, ERC1, ERCC1, ERCC2, ERCC3, ERCC4, ERCC5, ERCC6L2, ERCC6L2-AS1, ERCC8, EREG, ERF, ERG28, ERGIC1, ERGIC3, ERH, ERI1, ERI2, ERI3, ERICH1, ERICH6, ERICH6-AS1, ERLEC1, ERLIN1,
ERLIN2, ERLN, ERMAP, ERMARD, ERMP1, ERN1, ERO1A, ERO1B, ERP29, ERRFI1, ERV3-1, ERVE-5, ERVFRD-1, ERVK3-1, ESAM, ESAM-AS1, ESCO1, ESCO2, ESD, ESF1, ESPL1, ESPN, ESPNL, ESR2, ESRP2,
ESRRA, ESRRB, ESS2, ESYT1, ESYT2, ETAA1, ETF1, ETFA, ETFB, ETFBKMT, ETFDH, ETFRF1, ETHE1, ETNK1, ETNK1-DT, ETS2, ETV1, ETV2, ETV3, ETV4, ETV5, ETV6, EVA1A, EVA1B, EVA1C,
EVC, EVC2, EVI5, EVI5L, EVL, EWSR1, EXD1, EXD2, EXD3, EXO1, EXO5, EXOC2, EXOC3, EXOC3L4, EXOC4, EXOC5, EXOC6, EXOC7, EXOC8, EXOSC1, EXOSC10, EXOSC2, EXOSC3, EXOSC4, EXOSC5,
EXOSC6, EXOSC7, EXOSC8, EXOSC9, EXT1, EXT2, EXTL2, EXTL3, EXTL3-AS1, EZH1, EZH2, EZR, EZR-AS1, F10, F11-AS1, F11R, F12, F2, F2R, F2RL3, F3, F7, F8, FA2H, FAABTP,
FAAP100, FAAP20, FAAP24, FABP1, FABP3, FABP5, FABP5P3, FADS1, FADS2, FADS3, FAF1, FAF2, FAHD1, FAHD2A, FAIM, FALEC, FAM107B, FAM110A, FAM111A, FAM111A-DT, FAM114A2, FAM117A, FAM117B, FAM120A, FAM120AOS,
FAM120B, FAM120C, FAM131A, FAM131B-AS2, FAM133B, FAM135A-AS1, FAM13A, FAM13B, FAM13C, FAM149B1, FAM151B, FAM151B-DT, FAM153CP, FAM161A, FAM161B, FAM162A, FAM167A, FAM168A, FAM168B, FAM169A, FAM171A2, FAM174A, FAM174A-DT, FAM174B, FAM174C,
FAM178B, FAM180B, FAM185A, FAM186B, FAM187A, FAM193A, FAM193B, FAM194C, FAM199X, FAM204A, FAM209A, FAM20A, FAM20B, FAM216A, FAM217B, FAM219B, FAM21EP, FAM220A, FAM221B, FAM222A, FAM222B, FAM227A, FAM227B, FAM228B, FAM229A,
FAM229B, FAM230C, FAM234A, FAM241B, FAM24B, FAM3A, FAM3C, FAM43A, FAM43B, FAM47E, FAM47E-STBD1, FAM50B, FAM53A, FAM53B, FAM76A, FAM76B, FAM78A, FAM86B3P, FAM86C1P, FAM86C2P, FAM86DP, FAM86EP, FAM86FP, FAM86GP, FAM86HP,
FAM86JP, FAM86KP, FAM89A, FAM89B, FAM8A1, FAM91A1, FAN1, FANCA, FANCB, FANCD2, FANCE, FANCI, FANCL, FANK1, FAR1, FAR2, FAR2P2, FARP1, FARP2, FARS2, FARSA, FARSA-AS1, FARSB, FASN, FASTK,
FASTKD1, FASTKD2, FASTKD3, FASTKD4, FASTKD5, FAT1, FAU, FAUP4, FAXDC2, FBF1, FBH1, FBL, FBN1, FBN1-DT, FBRS, FBRSL1, FBXL12, FBXL13, FBXL14, FBXL15, FBXL16, FBXL17, FBXL18, FBXL19, FBXL2,
FBXL20, FBXL3, FBXL4, FBXL5, FBXL6, FBXL8, FBXL9P, FBXO11, FBXO15, FBXO16, FBXO17, FBXO2, FBXO21, FBXO22, FBXO24, FBXO25, FBXO27, FBXO28, FBXO30, FBXO31, FBXO32, FBXO33, FBXO34, FBXO34-AS1, FBXO36,
FBXO4, FBXO42, FBXO44, FBXO45, FBXO46, FBXO48, FBXO5, FBXO6, FBXO7, FBXO8, FBXO9, FBXW11, FBXW2, FBXW4, FBXW4P1, FBXW5, FBXW7, FBXW8, FBXW9, FCER1G, FCF1, FCGRT, FCHO1, FCHO2, FCHSD2,
FCRLB, FCSK, FDFT1, FDPS, FDX2, FDXACB1, FDXR, FECH, FEM1A, FEM1B, FEN1, FER, FER1L4, FERMT1, FERMT2, FERMT3, FES, FEV, FEZ2, FGB, FGD3, FGD4, FGD5-AS1, FGD5P1, FGD6,
FGF13, FGF13-AS1, FGF14-AS2, FGF14-IT1, FGF18, FGF2, FGF5, FGF7, FGF8, FGF9, FGFR1, FGFR1OP2, FGFR3, FGFR4, FGFRL1, FGG, FGGY, FGL1, FH, FHAD1, FHDC1, FHIP1A, FHIP1B, FHIP2A, FHIP2B,
FHIT, FHL1P1, FHL2, FHOD1, FIBCD1, FIBP, FICD, FIG4, FIGN, FILIP1L, FIP1L1, FIS1, FITM2, FIZ1, FKBP10, FKBP11, FKBP15, FKBP1A, FKBP2, FKBP3, FKBP4, FKBP5, FKBP6P1, FKBP6P2, FKBP7,
FKBP8, FKBPL, FKRP, FKTN, FKTN-AS1, FLACC1, FLCN, FLII, FLJ33534, FLJ38576, FLJ42393, FLNA, FLNB, FLNB-AS1, FLNC, FLNC-AS1, FLOT1, FLOT2, FLT3LG, FLVCR1, FLVCR1-DT, FLYWCH1, FLYWCH2, FMC1, FMC1-LUC7L2,
FMNL1, FMNL1-AS1, FMNL2, FMNL3, FMO5, FMR1, FN1, FN3K, FN3KRP, FNBP1, FNBP1L, FNBP4, FNDC10, FNDC11, FNDC3A, FNDC3B, FNDC5, FNIP1, FNIP2, FNTA, FNTB, FO704657.1, FOCAD-AS1, FOS, FOSB,
FOSL1, FOSL2, FOXA1, FOXA2, FOXA3, FOXD1, FOXD2-AS1, FOXD4, FOXD4L4, FOXH1, FOXJ1, FOXJ2, FOXJ3, FOXK1, FOXK2, FOXL2NB, FOXM1, FOXN2, FOXN3, FOXN3-AS1, FOXO1, FOXO3, FOXP1, FOXP4, FOXP4-AS1,
FOXRED1, FOXRED2, FPGS, FPGT, FPGT-TNNI3K, FRA10AC1, FRAS1, FRAT1, FRAT2, FREM1, FRG1, FRG1-DT, FRG1BP, FRG1CP, FRG1HP, FRK, FRMD3, FRMD4A, FRMD5, FRMD6, FRMD8, FRS2, FRS3, FSAF1, FSCN1,
FSCN2, FSCN3, FSD1, FSD1L, FSIP1, FST, FSTL3, FTCD, FTCD-AS1, FTCDNL1, FTH1, FTL, FTO, FTSJ1, FTSJ3, FUBP1, FUBP3, FUCA1, FUCA2, FUNDC1, FUNDC2, FUOM, FURIN, FUS, FUT4,
FUT8, FUZ, FXN, FXR1, FXR2, FXYD5, FXYD7, FYN, FYRD1, FYTTD1, FZD1, FZD4, FZD4-DT, FZD5, FZD6, FZD8, FZD9, FZR1, G0S2, G2E3, G2E3-AS1, G3BP1, G3BP2, G6PC3, G6PD,
GAA, GAB1, GAB2, GAB3, GABARAP, GABARAPL2, GABBR1, GABBR2, GABPA, GABPB1, GABPB2, GABRA3, GABRE, GABRQ, GAD1, GADD45A, GADD45B, GAK, GAL, GAL3ST1, GALC, GALE, GALK1, GALK2, GALM,
GALNS, GALNT1, GALNT10, GALNT11, GALNT12, GALNT2, GALNT4, GALNT5, GALNT7-DT, GALNT8, GALT, GAMT, GAN, GANAB, GANC, GAPDH, GAPDHP51, GAPVD1, GAR1, GAR1-DT, GAREM1, GAREM2, GARNL3, GARRE1, GARS1,
GART, GAS2, GAS2L1, GAS5, GAS8-AS1, GASK1B, GATA1, GATA2, GATA4, GATA5, GATA6-AS1, GATAD1, GATAD2A, GATAD2B, GATB, GATC, GATD1, GATD1-DT, GATM, GBA1, GBA1LP, GBF1, GBGT1, GBX1, GCAT,
GCATP1, GCC1, GCC2, GCC2-AS1, GCDH, GCFC2, GCH1, GCHFR, GCK, GCLC, GCLC-AS1, GCLM, GCM2, GCN1, GCSHP5, GDAP1, GDAP2, GDE1, GDF15, GDF5, GDF9, GDI1, GDI2, GDPD1, GDPD2,
GDPD3, GDPD5, GDPGP1, GEMIN4, GEMIN5, GEMIN6, GEMIN7, GEMIN8, GEN1, GET1, GET3, GET4, GFER, GFI1, GFI1B, GFM1, GFM2, GFOD1, GFOD2, GFOD3P, GFPT1, GFPT2, GFRA2, GFUS, GFY,
GGA1, GGA2, GGA3, GGACT, GGCT, GGCX, GGH, GGNBP2, GGPS1, GGT1, GGT7, GHDC, GHET1, GHITM, GHRL, GID8, GIGYF1, GIGYF2, GIHCG, GINM1, GINS1, GINS2, GINS3, GINS4, GIPC1,
GIPC2, GIPC3, GIPR, GIT1, GIT2, GJC1, GJC2, GJD3, GK, GK3, GKAP1, GLA, GLB1, GLB1L, GLCCI1, GLCE, GLE1, GLG1, GLI4, GLIPR1L2, GLIS2, GLIS2-AS1, GLMP, GLO1, GLOD4,
GLRX3, GLRX5, GLS, GLT8D1, GLT8D2, GLTPD2, GLUD1, GLUD1P2, GLUD1P3, GLUD2, GLUL, GLYR1, GM2A, GMCL1, GMDS, GMDS-DT, GMEB2, GMFB, GMFG, GMIP, GMNN, GMPPA, GMPPB, GMPR, GMPR2,
GNA11, GNA12, GNA13, GNAI2, GNAI3, GNAL, GNAS, GNB1, GNB1-DT, GNB1L, GNB2, GNB3, GNB4, GNE, GNG10, GNG13, GNG3, GNG4, GNG5, GNL1, GNL2, GNL3, GNL3L, GNPAT, GNPDA1,
GNPDA2, GNPNAT1, GNPTAB, GNRH2, GNRHR2, GOLGA1, GOLGA2, GOLGA3, GOLGA4, GOLGA4-AS1, GOLGA6L9, GOLGA7, GOLGA8A, GOLGA8B, GOLGB1, GOLIM4, GOLPH3, GON4L, GON7, GOPC, GORAB, GORAB-AS1, GORASP1, GORASP2, GOSR1,
GOSR2, GOT1, GOT1-DT, GOT2, GP1BB, GP6, GPAA1, GPALPP1, GPAM, GPANK1, GPAT3, GPAT4, GPATCH2, GPATCH8, GPBP1, GPBP1L1, GPC1, GPC3, GPC5, GPCPD1, GPD1, GPD1L, GPD2, GPER1, GPHN,
GPHRA, GPHRB, GPI, GPKOW, GPLD1, GPN1, GPN2, GPN3, GPR107, GPR108, GPR137, GPR137C, GPR146, GPR153, GPR157, GPR158, GPR160, GPR162, GPR176, GPR176-DT, GPR179, GPR19, GPR199P, GPR22, GPR3,
GPR35, GPR37, GPR62, GPR68, GPR75, GPR75-ASB3, GPR83, GPR85, GPRC5C, GPS1, GPS2, GPSM1, GPSM2, GPSM3, GPT, GPT2, GPX1, GPX2, GPX3, GPX4, GRAMD1A, GRAMD2A, GRAMD4, GRAP2, GRASLND
